Organism: Homo sapiens
Source: TFLink, small-scale evidence

Targets (9):
- ABCA3 (ATP binding cassette subfamily A member 3): chromatin immunoprecipitation assay, inferred by curator [GTRD, ReMap, TFactS_via_DoRothea]; PMID 22761861, 29126285, 27924024, 17890326
- DAND5 (DAN domain BMP antagonist family member 5): chromatin immunoprecipitation assay, inferred by curator [GTRD, ReMap, TRRUST]; PMID 29126285, 29087512, 23995788, 27924024
- LMO3 (LIM domain only 3): chromatin immunoprecipitation assay, inferred by curator [GTRD, TRRUST]; PMID 23322301, 29087512, 27924024
- RET (ret proto-oncogene): inferred by curator [TRRUST]; PMID 29087512, 19853745
- ROR1 (ROR family WNT receptor 1): chromatin immunoprecipitation assay, inferred by curator [GTRD, IntAct_via_DoRothEA, ReMap]; PMID 24234451, 29126285, 27924024, 22439932
- SFTPA1 (surfactant protein A1): chromatin immunoprecipitation assay, electrophoretic mobility shift assay, inferred by curator [GTRD, HTRI, ReMap, TRRUST]; PMID 12040027, 29126285, 27924024, 29087512, 22900683
- SFTPB (surfactant protein B): chromatin immunoprecipitation assay, electrophoretic mobility shift assay, inferred by curator [GTRD, HTRI, ReMap, TRRUST]; PMID 8065304, 18003659, 29126285, 10710519, 12161428, 27924024 and 3 more
- SP1 (Sp1 transcription factor): chromatin immunoprecipitation assay, inferred by curator [GTRD, ReMap, TRRUST]; PMID 10684967, 29126285, 23995788, 27924024, 29087512
- STK11 (serine/threonine kinase 11): inferred by curator [TRRUST]; PMID 29087512, 23995788

Transcription factor: NKX2-1 (NK2 homeobox 1)
